Organism: Drosophila melanogaster
Source: Gene Ontology annotations
Aspect: biological process
Evidence codes: ISS sequence or structural similarity

Genes annotated directly (1):
- VhaAC39-1 (Vacuolar H[+] ATPase AC39 subunit 1): involved in, ISS

GO term: cellular response to increased oxygen levels
Any process that results in a change in state or activity of a cell (in terms of movement, secretion, enzyme production, gene expression, etc.) as a result of a stimulus reflecting an increase in the level of oxygen.
Identifier: GO:0036295
Synonyms: cellular response to raised oxygen levels
Parent terms: is a response to increased oxygen levels; is a cellular response to oxygen levels
